Disease: hepatocellular carcinoma (part 1 of 2)
Species: Rattus norvegicus
Database: Alliance of Genome Resources disease annotations
Description: A liver carcinoma that has material basis in undifferentiated hepatocytes and located in the liver.
Identifier: DOID:684
Synonyms: adult liver cancer; adult liver cancers; HCC; hepatocellular cancer; hepatocellular cancers; hepatocellular carcinomas
Parent terms: is a adenocarcinoma; is a liver carcinoma
Child terms with annotated genes: Ruijs-Aalfs syndrome (1); fibrolamellar carcinoma (4); hepatocellular clear cell carcinoma (5); aflatoxins-related hepatocellular carcinoma (2)
Evidence codes: IAGP association of genotype and phenotype; IDA direct assay; IEA electronic annotation; IEP expression pattern; IGI genetic interaction; IMP mutant phenotype

Associated genes (517):
- A2m: marker, IEP PMID:15509519
- Abca1: marker, IEP PMID:16941710 | marker via orthology, IEA based on ABCA1 (Hsa)
- Abcb1a: marker, IEP PMID:25625052 | implicated via orthology, IEA based on ABCB1 (Hsa)
- Abcb1b: implicated via orthology, IEA based on ABCB1 (Hsa)
- Abcb4: implicated via orthology, IEA based on Abcb4 (Mmu)
- Abcc3: marker, IEP PMID:25842354
- Abce1: marker via orthology, IEA based on ABCE1 (Hsa)
- Ace: implicated via orthology, IEA based on ACE (Hsa)
- Acer3: marker via orthology, IEA based on ACER3 (Hsa)
- Adipoq: implicated via orthology, IEA based on ADIPOQ (Hsa)
- Afp: marker via orthology, IEA based on AFP (Hsa) | marker, IEP PMID:25999787
- Ak3 (adenylate kinase 3): marker via orthology, IEA based on AK3 (Hsa)
- Akr1b1: marker, IEP PMID:21683810 | marker via orthology, IEA based on AKR1B1 (Hsa)
- Akr1b1-ps1: marker via orthology, IEA based on AKR1B1 (Hsa)
- Akr1b1-ps2: marker via orthology, IEA based on AKR1B1 (Hsa)
- Akr1b1-ps3: marker via orthology, IEA based on AKR1B1 (Hsa)
- Akt1: marker via orthology, IEA based on AKT1 (Hsa) | marker, IEP PMID:31801250; IEP PMID:25999787
- Akt2: marker, IEP PMID:19309364
- Alb: marker via orthology, IEA based on ALB (Hsa) | implicated via orthology, IEA based on ALB (Hsa)
- Aldh2: implicated via orthology, IEA based on ALDH2 (Hsa) | marker via orthology, IEA based on ALDH2 (Hsa)
- Aldh7a1: marker via orthology, IEA based on ALDH7A1 (Hsa)
- Aldoc: marker, IEP PMID:3830170
- Alx4: marker via orthology, IEA based on ALX4 (Hsa) | marker, IEP PMID:31132711 | implicated via orthology, IEA based on ALX4 (Hsa)
- Anxa10: marker via orthology, IEA based on ANXA10 (Hsa)
- Anxa2: marker via orthology, IEA based on ANXA2 (Hsa)
- Anxa6: marker via orthology, IEA based on ANXA6 (Hsa)
- Apc: implicated via orthology, IEA based on APC (Hsa), Apc (Mmu)
- Apex1 (apurinic/apyrimidinic endodeoxyribonuclease 1): marker, IEP PMID:33841550
- Apoa1 (apolipoprotein A1): marker via orthology, IEA based on APOA1 (Hsa)
- Apoa2: marker via orthology, IEA based on APOA2 (Hsa)
- Apoa4: marker via orthology, IEA based on APOA4 (Hsa)
- Apoc1: marker via orthology, IEA based on APOC1 (Hsa)
- Apoc2: marker via orthology, IEA based on APOC2 (Hsa)
- Apoc3 (apolipoprotein C3): marker via orthology, IEA based on APOC3 (Hsa) | implicated via orthology, IEA based on APOC3 (Hsa)
- Apoc4: marker via orthology, IEA based on APOC4 (Hsa)
- Aprt: marker, IEP PMID:6327016
- Arg1: marker via orthology, IEA based on ARG1 (Hsa) | implicated via orthology, IEA based on ARG1 (Hsa)
- Arhgap44: marker via orthology, IEA based on ARHGAP44 (Hsa)
- Arid1a: marker via orthology, IEA based on ARID1A (Hsa) | implicated via orthology, IEA based on ARID1A (Hsa)
- Arid2: marker via orthology, IEA based on ARID2 (Hsa) | implicated via orthology, IEA based on ARID2 (Hsa)
- Arrb2: marker, IEP PMID:33841550
- Asl: marker via orthology, IEA based on ASL (Hsa)
- Asns: marker, IEP PMID:10081
- Aspm: marker via orthology, IEA based on ASPM (Hsa)
- Ass1: marker via orthology, IEA based on ASS1 (Hsa) | implicated via orthology, IEA based on ASS1 (Hsa)
- Atg101: marker via orthology, IEA based on ATG101 (Hsa)
- Atp5pb: marker via orthology, IEA based on ATP5PB (Hsa)
- Atp7b: implicated, IAGP PMID:8291609
- Axin1: implicated via orthology, IEA based on AXIN1 (Hsa) | marker via orthology, IEA based on AXIN1 (Hsa)
- Axin2: marker via orthology, IEA based on AXIN2 (Hsa)
- Azgp1: marker via orthology, IEA based on AZGP1 (Hsa) | marker, IEP PMID:26902423
- Azin1: implicated via orthology, IEA based on AZIN1 (Hsa)
- Banf1: marker via orthology, IEA based on BANF1 (Hsa) | marker, IEP PMID:29059470
- Bax: marker, IEP PMID:33841550
- Bcl2: marker, IEP PMID:33841550
- Bcl2l1: marker, IEP PMID:33841550
- Bcorl1: marker via orthology, IEA based on BCORL1 (Hsa)
- Becn1: implicated via orthology, IEA based on becn1 (Dre)
- Becn2: implicated via orthology, IEA based on becn1 (Dre)
- Bhmt: marker via orthology, IEA based on BHMT (Hsa)
- Bhmt2: marker via orthology, IEA based on BHMT2 (Hsa)
- Birc3: implicated via orthology, IEA based on BIRC3 (Hsa) | marker via orthology, IEA based on BIRC3 (Hsa)
- Blzf1: marker via orthology, IEA based on BLZF1 (Hsa)
- Bmi1: implicated via orthology, IEA based on BMI1 (Hsa)
- C3: marker, IEP PMID:23245919
- Ca12: marker via orthology, IEA based on CA12 (Hsa)
- Ca9: marker via orthology, IEA based on CA9 (Hsa)
- Cab39: marker via orthology, IEA based on CAB39 (Hsa) | implicated via orthology, IEA based on CAB39 (Hsa)
- Cad: marker, IEP PMID:2888462; IEP PMID:7053379 | implicated, IAGP PMID:2914957
- Cadm1: marker, IEP PMID:17428255
- Cadm2 (cell adhesion molecule 2): marker via orthology, IEA based on CADM2 (Hsa)
- Calr: marker via orthology, IEA based on CALR (Hsa) | implicated via orthology, IEA based on CALR (Hsa)
- Camk2n1: marker via orthology, IEA based on CAMK2N1 (Hsa)
- Capn3: marker, IEP PMID:10806331
- Carm1: marker, IEP PMID:23912631
- Casp3: marker, IEP PMID:29133031; IEP PMID:33841550
- Casp8: marker, IEP PMID:29133031 | implicated via orthology, IEA based on CASP8 (Hsa)
- Casp9: marker, IEP PMID:29133031
- Cat (catalase): implicated via orthology, IEA based on CAT (Hsa)
- Cbfb: marker via orthology, IEA based on CBFB (Hsa)
- Cbl: marker via orthology, IEA based on CBL (Hsa)
- Cbx2: marker via orthology, IEA based on CBX2 (Hsa)
- Cbx4: implicated via orthology, IEA based on CBX4 (Hsa) | marker via orthology, IEA based on CBX4 (Hsa)
- Cbx7: marker via orthology, IEA based on CBX7 (Hsa)
- Ccl12: marker via orthology, IEA based on CCL2 (Hsa)
- Ccl2: marker via orthology, IEA based on CCL2 (Hsa)
- Ccl5 (C-C motif chemokine ligand 5): implicated via orthology, IEA based on CCL5 (Hsa)
- Ccnd1: implicated via orthology, IEA based on CCND1 (Hsa)
- Ccnd2: marker via orthology, IEA based on CCND2 (Hsa) | implicated via orthology, IEA based on CCND2 (Hsa)
- Ccne1: marker, IEP PMID:17196522
- Ccng1: marker, IEP PMID:26345095; IEP PMID:24034575 | implicated, IGI PMID:25431954 | marker via orthology, IEA based on CCNG1 (Hsa) | implicated via orthology, IEA based on CCNG1 (Hsa)
- Cd274: marker via orthology, IEA based on CD274 (Hsa)
- Cd68: marker via orthology, IEA based on CD68 (Hsa)
- Cdca8: marker via orthology, IEA based on CDCA8 (Hsa)
- Cdh1: implicated, IDA PMID:17295234 | marker via orthology, IEA based on CDH1 (Hsa) | implicated via orthology, IEA based on CDH1 (Hsa)
- Cdk1: marker via orthology, IEA based on CDK1 (Hsa)
- Cdk12 (cyclin-dependent kinase 12): marker via orthology, IEA based on CDK12 (Hsa)
- Cdk13: implicated via orthology, IEA based on CDK13 (Hsa)
- Cdk4: marker, IEP PMID:33841550
- Cdkn1a (cyclin-dependent kinase inhibitor 1A): implicated via orthology, IEA based on Cdkn1a (Mmu)
- Cdkn1c: marker via orthology, IEA based on CDKN1C (Hsa)
- Cdkn2a: marker, IEP PMID:16317707 | implicated, IDA PMID:11301474; IDA PMID:12359353 | marker via orthology, IEA based on CDKN2A (Hsa)
- Cdkn2b: marker via orthology, IEA based on CDKN2A (Hsa)
- Cdkn3: implicated via orthology, IEA based on CDKN3 (Hsa) | marker via orthology, IEA based on CDKN3 (Hsa)
- Cebpb: marker via orthology, IEA based on CEBPB (Hsa)
- Cenpa: marker via orthology, IEA based on CENPA (Hsa)
- Cep164: implicated via orthology, IEA based on CEP164 (Hsa)
- Cers2: implicated via orthology, IEA based on LAG1 (Sce)
- Cers3: implicated via orthology, IEA based on LAG1 (Sce)
- Cers4: implicated via orthology, IEA based on LAG1 (Sce)
- Cers5: implicated via orthology, IEA based on LAG1 (Sce)
- Cers6: implicated via orthology, IEA based on LAG1 (Sce)
- Ces1a: marker via orthology, IEA based on CES1 (Hsa)
- Ces1c: marker via orthology, IEA based on CES1 (Hsa)
- Ces1d: marker via orthology, IEA based on CES1 (Hsa)
- Ces1f: marker via orthology, IEA based on CES1 (Hsa)
- Cesl1: marker via orthology, IEA based on CES1 (Hsa)
- Chd4: marker via orthology, IEA based on CHD4 (Hsa)
- Chd5: marker via orthology, IEA based on CHD5 (Hsa)
- Ckap4: marker via orthology, IEA based on CKAP4 (Hsa)
- Cldn1: marker via orthology, IEA based on CLDN1 (Hsa) | marker, IEP PMID:24696415; IEP PMID:24815833; IEP PMID:17270214
- Clptm1l: implicated via orthology, IEA based on CLPTM1L (Hsa)
- Col18a1: implicated, IDA PMID:15739185
- Cops5: marker via orthology, IEA based on COPS5 (Hsa)
- Cps1: marker via orthology, IEA based on CPS1 (Hsa)
- Csf1r: marker via orthology, IEA based on CSF1R (Hsa) | implicated via orthology, IEA based on CSF1R (Hsa)
- Csk: marker via orthology, IEA based on CSK (Hsa) | marker, IEP PMID:9918913
- Ctla4: implicated via orthology, IEA based on CTLA4 (Hsa) | marker via orthology, IEA based on CTLA4 (Hsa)
- Ctnnb1: implicated via orthology, IEA based on CTNNB1 (Hsa)
- Ctsb: implicated, IDA PMID:15641152
- Ctsl: implicated, IDA PMID:15641152
- Cux1: marker via orthology, IEA based on CUX1 (Hsa)
- Cxcl10: marker via orthology, IEA based on CXCL10 (Hsa)
- Cxcr4: marker via orthology, IEA based on CXCR4 (Hsa)
- Cyp26b1 (cytochrome P450, family 26, subfamily b, polypeptide 1): marker via orthology, IEA based on CYP26B1 (Hsa)
- Cyp2c24: implicated via orthology, IEA based on CYP2C19 (Hsa)
- Cyp2c55: implicated via orthology, IEA based on CYP2C19 (Hsa)
- Cyp2c6: implicated via orthology, IEA based on CYP2C19 (Hsa)
- Cyp2c66: implicated via orthology, IEA based on CYP2C19 (Hsa)
- Cyp2e1: implicated via orthology, IEA based on CYP2E1 (Hsa)
- Dab2ip: marker via orthology, IEA based on DAB2IP (Hsa)
- Ddr1 (discoidin domain receptor tyrosine kinase 1): marker via orthology, IEA based on DDR1 (Hsa)
- Ddr2: marker via orthology, IEA based on DDR2 (Hsa)
- Ddx3x: marker via orthology, IEA based on DDX3X (Hsa)
- Dicer1: implicated via orthology, IEA based on DICER1 (Hsa)
- Dmgdh: marker via orthology, IEA based on DMGDH (Hsa)
- Dnmt3a: marker via orthology, IEA based on DNMT3A (Hsa)
- Dnmt3b: marker via orthology, IEA based on DNMT3B (Hsa)
- Dsn1: marker via orthology, IEA based on DSN1 (Hsa)
- Dynlrb1: marker via orthology, IEA based on DYNLRB1 (Hsa)
- Dynlrb2: marker via orthology, IEA based on DYNLRB2 (Hsa)
- E2f1: implicated via orthology, IEA based on E2F1 (Hsa)
- Efemp1: marker via orthology, IEA based on EFEMP1 (Hsa)
- Eftud2: implicated via orthology, IEA based on EFTUD2 (Hsa)
- Egf: implicated via orthology, IEA based on EGF (Hsa)
- Egfr: marker via orthology, IEA based on EGFR (Hsa)
- Enah: marker via orthology, IEA based on ENAH (Hsa)
- Eng: marker, IEP PMID:20368095
- Ep300: marker, IEP PMID:17083329
- Epcam: marker via orthology, IEA based on EPCAM (Hsa)
- Epo: marker via orthology, IEA based on EPO (Hsa)
- Erbb3: marker via orthology, IEA based on ERBB3 (Hsa)
- Erbb4: implicated via orthology, IEA based on ERBB4 (Hsa)
- Ercc1: marker via orthology, IEA based on ERCC1 (Hsa)
- Ercc2: implicated via orthology, IEA based on ERCC2 (Hsa)
- Ern1: implicated via orthology, IEA based on ERN1 (Hsa)
- Ezh2: marker via orthology, IEA based on EZH2 (Hsa) | implicated via orthology, IEA based on EZH2 (Hsa)
- F2: marker via orthology, IEA based on F2 (Hsa)
- Fas: marker via orthology, IEA based on FAS (Hsa) | marker, IEP PMID:29634416
- Faslg: marker via orthology, IEA based on FASLG (Hsa)
- Fbxo11: marker via orthology, IEA based on FBXO11 (Hsa)
- Fes: implicated via orthology, IEA based on FES (Hsa)
- Fgf19: implicated via orthology, IEA based on FGF19 (Hsa)
- Fgfr1: implicated via orthology, IEA based on FGFR1 (Hsa)
- Fgfr2: implicated via orthology, IEA based on FGFR2 (Hsa)
- Fgfr4: marker via orthology, IEA based on FGFR4 (Hsa)
- Fhit: implicated, IDA PMID:12112319
- Flt3: implicated via orthology, IEA based on FLT3 (Hsa)
- Fosl2: marker via orthology, IEA based on FOSL2 (Hsa)
- Foxa1: implicated via orthology, IEA based on FOXA1 (Hsa) | marker via orthology, IEA based on FOXA1 (Hsa)
- Foxm1: implicated via orthology, IEA based on Foxm1 (Mmu)
- Foxo1: marker via orthology, IEA based on FOXO1 (Hsa)
- Foxp1: marker, IEP PMID:25156538
- Foxp3: marker via orthology, IEA based on FOXP3 (Hsa)
- Fth1: marker, IEP PMID:9054589
- Fubp1 (far upstream element binding protein 1): marker via orthology, IEA based on FUBP1 (Hsa)
- G6pc1: implicated via orthology, IEA based on G6PC1 (Hsa)
- G6pd: marker, IEP PMID:25473368 | marker via orthology, IEA based on G6PD (Hsa)
- Gc: marker, IEP PMID:21683810 | implicated via orthology, IEA based on GC (Hsa)
- Ggt1: marker via orthology, IEA based on GGT1 (Hsa)
- Gjb2: implicated, IDA PMID:17295234
- Gmps: marker, IEP PMID:6861338
- Gnmt: implicated via orthology, IEA based on Gnmt (Mmu)
- Golm1: marker via orthology, IEA based on GOLM1 (Hsa)
- Gpc1: marker via orthology, IEA based on GPC1 (Hsa)
- Gpc3: marker via orthology, IEA based on GPC3 (Hsa) | implicated, IMP PMID:25449037
- Gpx1 (glutathione peroxidase 1): implicated via orthology, IEA based on GPX1 (Hsa)
- Gpx3: marker via orthology, IEA based on GPX3 (Hsa) | implicated via orthology, IEA based on GPX3 (Hsa)
- Grb7: marker via orthology, IEA based on GRB7 (Hsa)
- Gstm1: implicated via orthology, IEA based on GSTM1 (Hsa)
- Gstm2: implicated via orthology, IEA based on GSTM1 (Hsa)
- Gstp1: marker via orthology, IEA based on GSTP1 (Hsa)
- Gstt1: implicated via orthology, IEA based on GSTT1 (Hsa)
- H19: marker, IEP PMID:17393425
- Hamp: marker, IEP PMID:29235098 | implicated, IDA PMID:29235098 | implicated via orthology, IEA based on HAMP (Hsa)
- Havcr1: marker via orthology, IEA based on HAVCR1 (Hsa)
- Havcr1l1: marker via orthology, IEA based on HAVCR1 (Hsa)
- Havcr1l2 (hepatitis A virus cellular receptor 1 like 2): marker via orthology, IEA based on HAVCR1 (Hsa)
- Havcr2: implicated via orthology, IEA based on HAVCR2 (Hsa)
- Hdac2: marker via orthology, IEA based on HDAC2 (Hsa)
- Hdac4: marker via orthology, IEA based on HDAC4 (Hsa)
- Hfe: marker via orthology, IEA based on HFE (Hsa) | implicated via orthology, IEA based on HFE (Hsa)
- Hif1a (hypoxia inducible factor 1 subunit alpha): marker via orthology, IEA based on HIF1A (Hsa) | implicated, IMP PMID:19335982
- Hilpda: implicated via orthology, IEA based on HILPDA (Hsa) | marker via orthology, IEA based on HILPDA (Hsa)
- Hmgcs2: marker via orthology, IEA based on HMGCS2 (Hsa)
- Hnf1a: implicated via orthology, IEA based on HNF1A (Hsa) | implicated, IMP PMID:29466992
- Hnf4a: marker via orthology, IEA based on HNF4A (Hsa) | marker, IEP PMID:20876809
- Hnrnpa1: marker via orthology, IEA based on HNRNPA1 (Hsa)
- Hnrnpa2b1: marker, IEP PMID:23633480 | marker via orthology, IEA based on HNRNPA2B1 (Hsa)
- Hnrnpab: implicated via orthology, IEA based on HNRNPAB (Hsa)
- Hnrnpd: marker, IEP PMID:22318685 | marker via orthology, IEA based on HNRNPD (Hsa)
- Hnrnph1: marker via orthology, IEA based on HNRNPH1 (Hsa)
- Hnrnpl: implicated via orthology, IEA based on HNRNPL (Hsa)
- Hp: marker via orthology, IEA based on HP (Hsa)
- Hprt1: marker, IEP PMID:6327016
- Hras: implicated via orthology, IEA based on HRAS (Hsa)
- Hrasl1: implicated via orthology, IEA based on HRAS (Hsa)
- Htra1: marker via orthology, IEA based on HTRA1 (Hsa)
- Icam1: marker via orthology, IEA based on ICAM1 (Hsa)
- Idh2: marker via orthology, IEA based on IDH2 (Hsa)
- Ier2: marker via orthology, IEA based on IER2 (Hsa)
- Ifna1: implicated via orthology, IEA based on IFNA1 (Hsa)
- Ifna12l: implicated via orthology, IEA based on IFNA1 (Hsa), IFNA2 (Hsa)
- Ifna4: implicated via orthology, IEA based on IFNA1 (Hsa), IFNA2 (Hsa)
- Ifna4l1: implicated via orthology, IEA based on IFNA1 (Hsa), IFNA2 (Hsa)
- Ifna5: implicated via orthology, IEA based on IFNA1 (Hsa), IFNA2 (Hsa)
- Ifnl1 (interferon, lambda 1): implicated via orthology, IEA based on IFNL1 (Hsa)
- Igf1r: implicated via orthology, IEA based on IGF1R (Hsa)
- Igf2: implicated via orthology, IEA based on IGF2 (Hsa) | marker, IEP PMID:17554210
- Igf2r: implicated via orthology, IEA based on IGF2R (Hsa)
- Ikbkg: marker via orthology, IEA based on IKBKG (Hsa)
- Ikzf1: marker via orthology, IEA based on IKZF1 (Hsa)
- Il10: implicated via orthology, IEA based on IL10 (Hsa) | implicated, IDA PMID:23822114
- Il12a: implicated via orthology, IEA based on IL12A (Hsa)
- Il15ra: marker via orthology, IEA based on IL15RA (Hsa)
- Il18: implicated via orthology, IEA based on IL18 (Hsa) | marker via orthology, IEA based on IL18 (Hsa)
- Il18r1: marker via orthology, IEA based on IL18R1 (Hsa)
- Il1b: implicated via orthology, IEA based on IL1B (Hsa)
- Il2: implicated via orthology, IEA based on IL2 (Hsa)
- Il21: implicated via orthology, IEA based on IL21 (Hsa)
- Il6 (interleukin 6): implicated via orthology, IEA based on IL6 (Hsa) | marker, IEP PMID:29486150
- Il6st (interleukin 6 cytokine family signal transducer): marker, IEP PMID:15780071
- Ing2 (inhibitor of growth family, member 2): implicated via orthology, IEA based on YNG2 (Sce)
- Ing3: implicated via orthology, IEA based on YNG2 (Sce) | implicated, IDA PMID:25156538
- Insr: implicated, IMP PMID:29610518 | marker via orthology, IEA based on INSR (Hsa) | marker, IEP PMID:23633480
- Iqgap2: implicated via orthology, IEA based on Iqgap2 (Mmu)
- Itih4: marker via orthology, IEA based on ITIH4 (Hsa)
- Jag1: marker via orthology, IEA based on JAG1 (Hsa)
- Jak1: implicated via orthology, IEA based on JAK1 (Hsa)
- Jak2: marker, IEP PMID:25420511 | marker via orthology, IEA based on JAK2 (Hsa) | implicated, IDA PMID:29486150
- Jund: marker via orthology, IEA based on JUND (Hsa)
- Kat2b: marker via orthology, IEA based on KAT2B (Hsa)
- Kcnh1: marker via orthology, IEA based on KCNH1 (Hsa)
- Kdm1a: marker via orthology, IEA based on KDM1A (Hsa)
- Kdm3a: marker via orthology, IEA based on KDM3A (Hsa)
- Kdm5c: marker via orthology, IEA based on KDM5C (Hsa)
- Kdm6a: implicated via orthology, IEA based on KDM6A (Hsa)
- Kdr: marker via orthology, IEA based on KDR (Hsa) | implicated via orthology, IEA based on KDR (Hsa)
